microRNA set: Cytosolic DNA-sensing pathway
Species: Homo sapiens
Database: miEAA, KEGG mature

microRNAs (765):
hsa-miR-5695, hsa-miR-3198, hsa-miR-6511a-5p, hsa-miR-3155a, hsa-miR-6853-5p, hsa-miR-769-3p, hsa-miR-5582-5p, hsa-miR-744-5p, hsa-miR-939-3p, hsa-miR-520b-3p, hsa-miR-6797-5p, hsa-miR-3714, hsa-miR-5699-5p, hsa-miR-302b-3p, hsa-miR-4284, hsa-miR-6769b-5p, hsa-miR-1234-3p, hsa-miR-6832-5p, hsa-miR-503-3p, hsa-miR-199a-5p, hsa-miR-3667-3p, hsa-miR-365a-3p, hsa-miR-196a-5p, hsa-miR-4777-3p, hsa-miR-1261,
hsa-miR-6777-3p, hsa-miR-2054, hsa-miR-4699-3p, hsa-miR-6771-5p, hsa-miR-6514-5p, hsa-miR-6502-3p, hsa-miR-6746-5p, hsa-miR-378a-5p, hsa-miR-4505, hsa-miR-1182, hsa-miR-887-5p, hsa-miR-6769a-5p, hsa-miR-6077, hsa-miR-766-3p, hsa-miR-6085, hsa-miR-4294, hsa-miR-6754-3p, hsa-let-7b-3p, hsa-miR-6812-3p, hsa-miR-6860, hsa-miR-6884-5p, hsa-miR-1273h-5p, hsa-miR-6799-5p, hsa-miR-520e-3p, hsa-miR-374c-5p,
hsa-miR-519d-5p, hsa-miR-6788-5p, hsa-miR-199b-5p, hsa-miR-372-3p, hsa-miR-1226-3p, hsa-miR-4251, hsa-miR-4678, hsa-miR-4662a-5p, hsa-miR-1236-3p, hsa-miR-1910-5p, hsa-miR-7159-3p, hsa-miR-4306, hsa-miR-30a-5p, hsa-miR-889-5p, hsa-miR-373-3p, hsa-miR-5589-5p, hsa-miR-503-5p, hsa-miR-6856-5p, hsa-miR-4735-5p, hsa-miR-6848-3p, hsa-miR-3689b-3p, hsa-miR-4794, hsa-miR-3170, hsa-let-7g-5p, hsa-miR-1260a,
hsa-miR-8082, hsa-miR-6732-3p, hsa-miR-6892-3p, hsa-miR-6888-5p, hsa-miR-624-3p, hsa-miR-1307-3p, hsa-miR-550a-3p, hsa-miR-421, hsa-miR-4292, hsa-miR-6081, hsa-miR-3973, hsa-miR-520h, hsa-miR-6878-5p, hsa-miR-4797-5p, hsa-miR-423-3p, hsa-miR-6813-5p, hsa-miR-6791-5p, hsa-miR-520g-3p, hsa-miR-4282, hsa-miR-4701-5p, hsa-miR-3658, hsa-miR-4302, hsa-miR-377-5p, hsa-miR-6516-5p, hsa-miR-625-5p,
hsa-miR-23b-3p, hsa-miR-6134, hsa-miR-383-3p, hsa-miR-3124-3p, hsa-miR-6822-5p, hsa-miR-301b-3p, hsa-miR-374a-3p, hsa-miR-3609, hsa-miR-138-5p, hsa-miR-3161, hsa-miR-15a-5p, hsa-miR-4646-3p, hsa-miR-192-5p, hsa-miR-27a-3p, hsa-miR-6780a-5p, hsa-miR-3614-5p, hsa-miR-3682-5p, hsa-miR-6829-5p, hsa-miR-4755-3p, hsa-miR-1285-3p, hsa-miR-549a-3p, hsa-miR-106a-5p, hsa-miR-874-3p, hsa-miR-708-5p, hsa-miR-412-3p,
hsa-miR-3128, hsa-miR-561-5p, hsa-miR-134-5p, hsa-miR-6132, hsa-miR-363-3p, hsa-miR-362-5p, hsa-miR-627-3p, hsa-miR-6733-5p, hsa-miR-6836-3p, hsa-miR-4666b, hsa-miR-519a-3p, hsa-miR-6133, hsa-miR-520d-3p, hsa-miR-4753-3p, hsa-miR-767-5p, hsa-miR-4482-3p, hsa-miR-125b-2-3p, hsa-miR-452-5p, hsa-miR-7110-3p, hsa-miR-4716-5p, hsa-miR-219b-3p, hsa-miR-548g-5p, hsa-miR-548c-3p, hsa-miR-512-3p, hsa-miR-339-3p,
hsa-miR-2682-5p, hsa-miR-6851-5p, hsa-miR-6752-5p, hsa-miR-18a-3p, hsa-miR-146b-3p, hsa-miR-7155-3p, hsa-miR-497-5p, hsa-miR-4683, hsa-miR-6828-5p, hsa-miR-1237-5p, hsa-miR-1205, hsa-miR-4763-3p, hsa-let-7c-5p, hsa-miR-376a-3p, hsa-miR-3120-5p, hsa-miR-4695-5p, hsa-miR-331-5p, hsa-miR-4456, hsa-miR-139-5p, hsa-miR-30b-3p, hsa-miR-1178-5p, hsa-miR-4662b, hsa-miR-6787-3p, hsa-miR-532-3p, hsa-miR-96-5p,
hsa-miR-642b-5p, hsa-miR-8073, hsa-miR-4756-5p, hsa-miR-6792-5p, hsa-miR-1468-3p, hsa-miR-4649-5p, hsa-miR-1260b, hsa-miR-34b-5p, hsa-miR-8063, hsa-miR-4684-5p, hsa-miR-6859-5p, hsa-miR-1-3p, hsa-miR-1203, hsa-miR-1910-3p, hsa-miR-3605-5p, hsa-miR-3613-3p, hsa-miR-6764-5p, hsa-miR-6778-3p, hsa-miR-3144-5p, hsa-miR-3163, hsa-miR-99a-3p, hsa-miR-7-5p, hsa-miR-93-5p, hsa-miR-558, hsa-miR-508-3p,
hsa-miR-502-5p, hsa-miR-381-3p, hsa-miR-762, hsa-miR-4697-5p, hsa-miR-6741-3p, hsa-miR-548n, hsa-miR-6881-3p, hsa-miR-766-5p, hsa-miR-4710, hsa-miR-4458, hsa-miR-661, hsa-miR-193b-3p, hsa-miR-6814-5p, hsa-miR-548ba, hsa-miR-3154, hsa-miR-1304-3p, hsa-miR-664a-5p, hsa-miR-5688, hsa-miR-6891-5p, hsa-miR-8071, hsa-miR-1827, hsa-miR-218-2-3p, hsa-miR-149-3p, hsa-miR-188-3p, hsa-miR-26b-5p,
hsa-miR-1976, hsa-miR-6513-3p, hsa-miR-1224-3p, hsa-miR-374a-5p, hsa-miR-3162-5p, hsa-miR-3125, hsa-miR-6500-3p, hsa-miR-6750-5p, hsa-miR-320a-3p, hsa-miR-1303, hsa-miR-6735-3p, hsa-miR-1915-3p, hsa-miR-24-3p, hsa-miR-676-3p, hsa-miR-4426, hsa-miR-26a-5p, hsa-miR-4486, hsa-miR-891a-3p, hsa-miR-6739-5p, hsa-miR-6871-5p, hsa-let-7f-5p, hsa-miR-500b-5p, hsa-miR-885-5p, hsa-miR-4428, hsa-miR-873-3p,
hsa-miR-654-5p, hsa-miR-1231, hsa-miR-3188, hsa-miR-30b-5p, hsa-miR-655-3p, hsa-miR-6515-3p, hsa-miR-331-3p, hsa-miR-150-5p, hsa-miR-3916, hsa-miR-9-3p, hsa-miR-5787, hsa-miR-337-3p, hsa-miR-216b-3p, hsa-miR-4254, hsa-miR-6829-3p, hsa-miR-8485, hsa-miR-130a-3p, hsa-miR-3672, hsa-miR-1289, hsa-miR-6516-3p, hsa-miR-4724-5p, hsa-miR-6848-5p, hsa-miR-3201, hsa-miR-2392, hsa-miR-519d-3p,
hsa-miR-4534, hsa-miR-4723-3p, hsa-let-7e-5p, hsa-miR-4772-3p, hsa-miR-3666, hsa-miR-6807-5p, hsa-miR-4522, hsa-miR-4487, hsa-miR-7515, hsa-miR-4728-5p, hsa-miR-20b-5p, hsa-miR-10b-5p, hsa-miR-188-5p, hsa-miR-185-5p, hsa-miR-122-5p, hsa-miR-346, hsa-miR-3671, hsa-miR-202-5p, hsa-miR-429, hsa-miR-623, hsa-miR-221-3p, hsa-miR-4279, hsa-miR-136-5p, hsa-miR-665, hsa-miR-505-5p,
hsa-miR-3162-3p, hsa-miR-544b, hsa-let-7f-2-3p, hsa-miR-3173-3p, hsa-let-7i-5p, hsa-miR-4740-3p, hsa-miR-4432, hsa-miR-3689d, hsa-miR-548f-5p, hsa-miR-4266, hsa-miR-520a-3p, hsa-miR-6758-5p, hsa-miR-125a-5p, hsa-miR-136-3p, hsa-miR-4519, hsa-miR-4669, hsa-miR-504-5p, hsa-miR-4288, hsa-miR-6130, hsa-miR-6742-3p, hsa-miR-6820-3p, hsa-miR-3941, hsa-miR-6131, hsa-miR-6842-5p, hsa-miR-6890-3p,
hsa-miR-3675-5p, hsa-miR-500a-5p, hsa-miR-513c-3p, hsa-miR-26a-1-3p, hsa-miR-4303, hsa-miR-4430, hsa-miR-302f, hsa-let-7b-5p, hsa-miR-513b-5p, hsa-miR-6760-5p, hsa-miR-1206, hsa-miR-3121-3p, hsa-miR-500b-3p, hsa-miR-17-3p, hsa-miR-4329, hsa-miR-4423-5p, hsa-miR-197-3p, hsa-miR-6727-3p, hsa-miR-339-5p, hsa-miR-30d-5p, hsa-miR-1304-5p, hsa-miR-5196-3p, hsa-miR-519b-3p, hsa-miR-5189-5p, hsa-miR-98-5p,
hsa-miR-6840-3p, hsa-miR-19a-3p, hsa-miR-6127, hsa-miR-4758-3p, hsa-miR-887-3p, hsa-miR-6883-3p, hsa-miR-138-2-3p, hsa-miR-6729-3p, hsa-miR-6129, hsa-miR-6506-5p, hsa-miR-4295, hsa-miR-6783-5p, hsa-miR-132-3p, hsa-miR-642a-5p, hsa-miR-6868-3p, hsa-miR-1183, hsa-miR-450b-5p, hsa-miR-106b-5p, hsa-miR-3134, hsa-miR-6893-5p, hsa-miR-4272, hsa-miR-301a-3p, hsa-miR-3620-3p, hsa-miR-6747-3p, hsa-miR-519e-5p,
hsa-miR-4801, hsa-miR-6088, hsa-miR-3922-5p, hsa-miR-3929, hsa-miR-583, hsa-miR-5001-3p, hsa-miR-3189-5p, hsa-miR-3155b, hsa-miR-1267, hsa-miR-590-3p, hsa-miR-599, hsa-miR-4308, hsa-miR-4780, hsa-miR-34a-5p, hsa-miR-4726-5p, hsa-miR-6861-5p, hsa-miR-141-3p, hsa-miR-6801-5p, hsa-miR-302a-3p, hsa-miR-548aj-5p, hsa-miR-320b, hsa-miR-214-3p, hsa-miR-6837-3p, hsa-miR-6846-5p, hsa-miR-6512-3p,
hsa-miR-1297, hsa-miR-5587-5p, hsa-miR-4495, hsa-miR-186-5p, hsa-miR-4704-5p, hsa-miR-6799-3p, hsa-miR-3674, hsa-miR-224-5p, hsa-miR-449c-5p, hsa-miR-519c-3p, hsa-miR-2355-3p, hsa-miR-324-3p, hsa-miR-6888-3p, hsa-miR-451a, hsa-miR-518a-5p, hsa-miR-7855-5p, hsa-miR-4300, hsa-miR-373-5p, hsa-miR-4762-3p, hsa-let-7a-5p, hsa-miR-3164, hsa-miR-30c-2-3p, hsa-miR-4786-5p, hsa-miR-1343-3p, hsa-miR-6803-5p,
hsa-miR-128-3p, hsa-miR-1913, hsa-miR-526b-3p, hsa-miR-335-5p, hsa-miR-4704-3p, hsa-miR-215-5p, hsa-miR-508-5p, hsa-miR-6720-5p, hsa-miR-382-5p, hsa-miR-148a-3p, hsa-miR-181a-5p, hsa-miR-4309, hsa-miR-4435, hsa-miR-6835-5p, hsa-miR-6873-3p, hsa-miR-6722-3p, hsa-miR-411-5p, hsa-miR-584-5p, hsa-miR-30e-3p, hsa-miR-6501-5p, hsa-miR-4676-5p, hsa-miR-449b-3p, hsa-miR-29c-3p, hsa-miR-4436a, hsa-miR-4722-3p,
hsa-miR-4789-5p, hsa-miR-4510, hsa-miR-3680-3p, hsa-miR-515-5p, hsa-miR-548s, hsa-miR-765, hsa-miR-4524b-3p, hsa-miR-6504-3p, hsa-let-7g-3p, hsa-miR-151a-3p, hsa-miR-200c-5p, hsa-miR-4708-5p, hsa-miR-5011-3p, hsa-miR-221-5p, hsa-miR-6855-5p, hsa-miR-556-5p, hsa-miR-6769b-3p, hsa-miR-302a-5p, hsa-miR-6871-3p, hsa-miR-8057, hsa-miR-5189-3p, hsa-miR-576-3p, hsa-miR-513a-3p, hsa-miR-15b-5p, hsa-miR-124-3p,
hsa-miR-3118, hsa-miR-520c-3p, hsa-miR-4478, hsa-miR-6822-3p, hsa-miR-4736, hsa-miR-3173-5p, hsa-miR-605-3p, hsa-miR-5093, hsa-miR-5089-5p, hsa-miR-1296-5p, hsa-miR-198, hsa-miR-1470, hsa-miR-4470, hsa-miR-640, hsa-miR-324-5p, hsa-miR-10a-5p, hsa-miR-3651, hsa-miR-7977, hsa-miR-1200, hsa-miR-873-5p, hsa-miR-6842-3p, hsa-miR-4524a-3p, hsa-miR-548ah-5p, hsa-miR-329-3p, hsa-miR-186-3p,
hsa-miR-4500, hsa-miR-2467-3p, hsa-miR-484, hsa-miR-8085, hsa-miR-888-5p, hsa-miR-942-5p, hsa-miR-483-5p, hsa-miR-580-3p, hsa-miR-30c-1-3p, hsa-miR-6866-5p, hsa-miR-1324, hsa-miR-575, hsa-miR-6810-5p, hsa-miR-5000-5p, hsa-miR-23a-5p, hsa-miR-455-3p, hsa-miR-3191-3p, hsa-miR-219a-2-3p, hsa-miR-193b-5p, hsa-miR-3919, hsa-miR-619-5p, hsa-miR-4791, hsa-miR-485-5p, hsa-miR-6779-5p, hsa-miR-362-3p,
hsa-miR-203a-3p, hsa-miR-5580-5p, hsa-miR-3689a-3p, hsa-miR-431-5p, hsa-miR-8056, hsa-miR-17-5p, hsa-miR-3975, hsa-miR-570-5p, hsa-miR-7111-3p, hsa-miR-1233-3p, hsa-miR-19b-3p, hsa-miR-4469, hsa-miR-4667-3p, hsa-miR-4712-3p, hsa-miR-6778-5p, hsa-miR-30c-5p, hsa-miR-381-5p, hsa-miR-19b-1-5p, hsa-miR-6817-3p, hsa-miR-3665, hsa-miR-6802-3p, hsa-miR-920, hsa-miR-616-5p, hsa-miR-6729-5p, hsa-miR-6125,
hsa-miR-3187-5p, hsa-miR-3135b, hsa-miR-2467-5p, hsa-miR-7151-3p, hsa-miR-1277-5p, hsa-miR-4324, hsa-miR-25-3p, hsa-miR-1185-2-3p, hsa-miR-1225-3p, hsa-miR-376b-3p, hsa-miR-1909-3p, hsa-miR-92a-2-5p, hsa-miR-588, hsa-miR-486-3p, hsa-miR-3136-3p, hsa-miR-145-5p, hsa-miR-1233-5p, hsa-miR-1281, hsa-miR-891a-5p, hsa-miR-4796-3p, hsa-miR-6785-5p, hsa-miR-676-5p, hsa-miR-4320, hsa-miR-454-3p, hsa-miR-877-3p,
hsa-miR-589-3p, hsa-miR-21-5p, hsa-miR-4767, hsa-miR-4722-5p, hsa-miR-146b-5p, hsa-miR-6808-5p, hsa-miR-3664-5p, hsa-miR-6721-5p, hsa-miR-4438, hsa-miR-6734-3p, hsa-miR-1321, hsa-miR-4680-3p, hsa-miR-432-5p, hsa-miR-3606-3p, hsa-miR-1915-5p, hsa-miR-5000-3p, hsa-miR-4775, hsa-miR-8062, hsa-miR-3657, hsa-miR-582-5p, hsa-miR-6751-5p, hsa-miR-3183, hsa-miR-6836-5p, hsa-miR-31-3p, hsa-miR-218-5p,
hsa-miR-3153, hsa-miR-6086, hsa-miR-6873-5p, hsa-miR-6783-3p, hsa-miR-342-3p, hsa-miR-6770-5p, hsa-miR-2276-5p, hsa-miR-107, hsa-miR-4768-3p, hsa-miR-1286, hsa-miR-3692-3p, hsa-miR-185-3p, hsa-miR-4781-3p, hsa-miR-612, hsa-miR-6791-3p, hsa-miR-423-5p, hsa-miR-7107-5p, hsa-miR-126-3p, hsa-miR-146a-5p, hsa-miR-603, hsa-miR-4653-3p, hsa-miR-760, hsa-miR-6806-5p, hsa-miR-100-5p, hsa-miR-9-5p,
hsa-miR-5682, hsa-miR-3663-5p, hsa-miR-196a-3p, hsa-miR-4644, hsa-miR-1284, hsa-miR-130b-5p, hsa-miR-3652, hsa-miR-940, hsa-miR-527, hsa-miR-1207-5p, hsa-miR-4789-3p, hsa-miR-6499-3p, hsa-miR-548ag, hsa-miR-7160-5p, hsa-miR-498-5p, hsa-miR-6726-5p, hsa-miR-4258, hsa-miR-7110-5p, hsa-miR-7154-3p, hsa-miR-142-3p, hsa-miR-6849-3p, hsa-miR-4698, hsa-miR-5692a, hsa-miR-6864-3p, hsa-miR-6749-3p,
hsa-miR-1251-3p, hsa-miR-6825-5p, hsa-miR-4457, hsa-miR-555, hsa-miR-6508-3p, hsa-miR-6890-5p, hsa-miR-562, hsa-miR-204-5p, hsa-miR-4257, hsa-miR-4641, hsa-miR-5591-5p, hsa-miR-548aw, hsa-miR-6076, hsa-miR-200a-3p, hsa-miR-6731-5p, hsa-miR-4647, hsa-miR-125a-3p, hsa-miR-6865-3p, hsa-miR-6757-5p, hsa-miR-200c-3p, hsa-miR-632, hsa-miR-223-3p, hsa-miR-7856-5p, hsa-miR-3065-5p, hsa-miR-4770,
hsa-miR-4274, hsa-miR-6841-3p, hsa-miR-4649-3p, hsa-miR-3150b-3p, hsa-miR-143-3p, hsa-miR-130b-3p, hsa-miR-877-5p, hsa-miR-6858-3p, hsa-miR-195-5p, hsa-miR-193a-5p, hsa-miR-29a-3p, hsa-miR-764, hsa-miR-3133, hsa-miR-548x-5p, hsa-miR-1249-5p, hsa-miR-5193, hsa-miR-7106-5p, hsa-miR-3187-3p, hsa-miR-5584-5p, hsa-miR-6765-5p, hsa-miR-6780b-3p, hsa-miR-30e-5p, hsa-miR-367-5p, hsa-miR-7704, hsa-miR-6797-3p,
hsa-miR-4731-3p, hsa-miR-302e, hsa-miR-6080, hsa-miR-302d-3p, hsa-miR-27b-3p, hsa-miR-4731-5p, hsa-miR-4739, hsa-miR-424-5p, hsa-miR-3160-3p, hsa-miR-6843-3p, hsa-miR-3156-3p, hsa-miR-3529-3p, hsa-miR-541-3p, hsa-miR-6883-5p, hsa-miR-4784, hsa-miR-744-3p, hsa-miR-4753-5p, hsa-miR-6838-5p, hsa-miR-20a-5p, hsa-miR-92a-3p, hsa-let-7d-5p, hsa-miR-338-5p, hsa-miR-651-3p, hsa-miR-615-3p, hsa-miR-3689c,
hsa-miR-5693, hsa-miR-5580-3p, hsa-miR-4446-5p, hsa-miR-4640-5p, hsa-miR-4652-5p, hsa-miR-6894-5p, hsa-miR-4465, hsa-miR-4779, hsa-miR-1185-1-3p, hsa-miR-29b-3p, hsa-miR-23a-3p, hsa-miR-758-5p, hsa-miR-4488, hsa-miR-548ai, hsa-miR-149-5p, hsa-miR-607, hsa-miR-4485-5p, hsa-miR-6852-5p, hsa-miR-328-3p, hsa-miR-6866-3p, hsa-miR-495-3p, hsa-miR-155-5p, hsa-miR-1306-5p, hsa-miR-6867-5p, hsa-miR-200b-3p,
hsa-miR-1301-3p, hsa-miR-7976, hsa-miR-16-5p, hsa-miR-6124, hsa-miR-591, hsa-miR-6761-5p, hsa-miR-302c-3p, hsa-miR-296-5p, hsa-miR-375-3p, hsa-miR-4793-5p, hsa-miR-488-5p, hsa-miR-23b-5p, hsa-miR-371b-5p, hsa-miR-3934-5p, hsa-miR-4756-3p
